Organism: Rattus norvegicus
Source: Rat Genome Database disease ontology annotations
Evidence codes: ISO sequence orthology; ISS sequence or structural similarity

Genes annotated directly (5):
- Ghrhr (growth hormone releasing hormone receptor): ISO from ClinVar PMID:19567534
- Brca2 (BRCA2, DNA repair associated): ISO from ClinVar PMID:24389050
- Gh1 (growth hormone 1): ISO from CTD; ISO from OMIM; ISO PMID:14594175; 1 more
- Dna2 (DNA replication helicase/nuclease 2): ISO PMID:24389050
- Ghrh (growth hormone releasing hormone): ISS from MouseDO

Disease: isolated growth hormone deficiency type IA
An isolated growth hormone deficiency characterized by autosomal recessive inheritance of severe dwarfism with onset by 6 months of age and variable development of antibodies to growth hormone following exogenous supplementation that has material basis in null mutations in the GH1 gene on chromosome 17q23.3.
Identifier: DOID:0060873
Synonyms: ATELEIOTIC DWARFISM; IGHD1A; IGHD IA; ILLIG-type growth hormone deficiency; isolated growth hormone deficiency, autosomal recessive; Isolated growth hormone deficiency, type 1b
Parent terms: is a isolated growth hormone deficiency
